# virion binding

Organism: Escherichia coli K-12
Source: Gene Ontology annotations
Aspect: molecular function
Evidence codes: IDA direct assay; IMP mutant phenotype

Binding to a virion, either by binding to components of the capsid or the viral envelope.

Genes annotated directly (2):
- fhuA (ferrichrome outer membrane transporter/phage receptor): enables, IMP PMID:4580999; IMP PMID:4584483
- tolA (Tol-Pal system protein TolA): enables, IDA PMID:10329170; IDA PMID:10756036

Identifier: GO:0046790
Parent terms: is a protein binding
